# slco1a2

Organism: Homo sapiens
Source: Harmonizome dataset GeneRIF Biological Term Annotations
Set type: biological term
Association: gene-biological term associations from literature-supported statements describing functions of genes
Measurement: association by literature curation

solute carrier organic anion transporter family, member 1A2. This gene encodes a sodium-independent transporter which mediates cellular uptake of organic ions in the liver. Its substrates include bile acids, bromosulphophthalein, and some steroidal compounds. The protein is a member of the SLC21A family of solute carriers. Alternative splicing of this gene results in multiple transcript variants. [provided by RefSeq, Dec 2008] (NCBI Entrez Gene Database, 6579)

Genes (5):
NR1I2 SLCO1A2 SLCO1B1 SLCO1B3 SLCO2B1
